Organism: Drosophila melanogaster
Source: FlyEnrichr library GO Biological Process 2018
Set type: genes annotated to a Gene Ontology biological process

Genes (29):
- Rpt3 (Regulatory particle triple-A ATPase 3)
- Ubc7 (Ubiquitin conjugating enzyme 7)
- Rpt2 (Regulatory particle triple-A ATPase 2)
- Yod1 (Yod1 deubiquitinase)
- Der-1 (Derlin-1)
- Ube4A (Ubiquitination factor E4A)
- CG6923 (uncharacterized protein)
- Hsc70-3 (Heat shock protein 70 cognate 3)
- Ube4B (Ubiquitination factor E4B)
- TER94 (Transitional endoplasmic reticulum 94)
- Rpt6 (Regulatory particle triple-A ATPase 6)
- Rpt4 (Regulatory particle triple-A ATPase 4)
- CG2126 (uncharacterized protein)
- CG5823 (uncharacterized protein)
- Rpt1 (Regulatory particle triple-A ATPase 1)
- Rpt3R (Regulatory particle triple-A ATPase 3-related)
- sip3 (septin interacting protein 3)
- CG6766 (uncharacterized protein)
- CG15814 (uncharacterized protein)
- Edem1 (ER degradation enhancer, mannosidase alpha-like 1)
- CG1317 (uncharacterized protein)
- Edem2 (ER degradation enhancer, mannosidase alpha-like 2)
- Rpt5 (Regulatory particle triple-A ATPase 5)
- Der-2 (Derlin-2)
- gzl (godzilla E3 ubiquitin protein ligase)
- Rpt4R (Regulatory particle triple-A ATPase 4-related)
- Sec13 (Secretory 13)
- Rpt6R (Regulatory particle triple-A ATPase 6-related)
- Sgt (small glutamine-rich tetratricopeptide containing protein)

Gene set: ubiquitin-dependent ERAD pathway (GO:0030433)
